# LINC02605

Organism: Homo sapiens
Source: Enrichr library lncHUB lncRNA Co-Expression
Set type: genes whose expression correlates most with the named gene across public RNA-seq samples
Resource: https://amp.pharm.mssm.edu/lnchub/

Genes (100):
ACTR3C AGFG1 AGO2 ANKRD36C APOL6 ARL5B ATP13A3 BIRC3 CASP10 CCL2 CD226 CD80 CEMIP2 CFLAR CHORDC1 CSF3 CXCL2 CXCL3 DGKH EVI5 FNDC3B FPR2 FRK FRYL FSIP2
G3BP1 GCNT7 GDAP2 GPR18 GPR52 GPR82 HAPSTR1 HIVEP1 HYCC2 ICAM1 IL18R1 IL6 IL7 INO80D IPMK IRF1 KCNRG KDM7A LCOR LDHAL6B LIN7C MAK MAP3K2 MAP3K8 MLKL
NABP1 NAMPT NCOA7 NFAT5 NFKBIZ NHLRC2 NUFIP2 OCLM OTUD4 PARP14 PHC3 POU5F2 PRSS48 PTBP3 PUS7L RASA2 RASGEF1B RBM15 RBM41 RC3H1 REL RNF213 ROCK2 RPS6KA3 SGMS2
SLC30A7 SMG1 SPATA6L SPDYE5 SPINT4 TAS2R13 TAS2R19 TAS2R30 TAS2R50 TNFAIP3 TNIP3 TYW5 USP45 VMP1 VPS13A VPS13C WDR36 WDR74 XRN1 ZC3H12A ZDHHC21 ZNF267 ZNF460 ZNF518A ZNF800
